GO term: endoplasmic reticulum-organelle membrane tether activity
Species: Rattus norvegicus
Database: Gene Ontology annotations
Description: The binding activity of a molecule that brings together two membranes, either via membrane lipid binding or by interacting with a membrane protein, to establish or maintain membrane contact sites and mediate organelle exchange and communication.
Identifier: GO:0170009
Parent terms: is a membrane-membrane adaptor activity
Child terms with annotated genes: mitochondrion-endoplasmic reticulum membrane tether activity (2); endoplasmic reticulum-autophagosome adaptor activity (4); endoplasmic reticulum-endosome tether activity (3)
Aspect: molecular function
Evidence codes: IEA electronic annotation; ISO sequence orthology

Genes annotated directly (1):
- Pdzd8 (PDZ domain containing 8): enables, IEA; ISO

Further genes annotated to more specific terms (7):
Vapa, Retreg3, Bnip3, Zfyve27, Retreg2, Retreg1, Selenon
